# cardiac muscle cell action potential involved in contraction (GO:0086002)

Organism: Homo sapiens
Source: miEAA, GO Annotations indirect mature

microRNAs (209):
hsa-let-7b-5p, hsa-miR-1-3p, hsa-miR-103a-3p, hsa-miR-122-5p, hsa-miR-1225-3p, hsa-miR-1228-3p, hsa-miR-1233-3p, hsa-miR-1250-5p, hsa-miR-1289, hsa-miR-129-5p, hsa-miR-1296-3p, hsa-miR-133a-3p, hsa-miR-1343-5p, hsa-miR-136-3p, hsa-miR-136-5p, hsa-miR-143-3p, hsa-miR-1468-3p, hsa-miR-150-5p, hsa-miR-155-3p, hsa-miR-16-5p, hsa-miR-1827, hsa-miR-185-3p, hsa-miR-186-3p, hsa-miR-186-5p, hsa-miR-18a-5p,
hsa-miR-1910-3p, hsa-miR-1911-3p, hsa-miR-192-5p, hsa-miR-193b-3p, hsa-miR-196a-5p, hsa-miR-196b-5p, hsa-miR-197-3p, hsa-miR-1976, hsa-miR-19a-3p, hsa-miR-19b-3p, hsa-miR-203a-3p, hsa-miR-204-5p, hsa-miR-206, hsa-miR-208a-3p, hsa-miR-208b-3p, hsa-miR-21-5p, hsa-miR-210-3p, hsa-miR-211-5p, hsa-miR-2110, hsa-miR-212-3p, hsa-miR-214-3p, hsa-miR-222-3p, hsa-miR-23b-3p, hsa-miR-2467-3p, hsa-miR-26a-5p,
hsa-miR-26b-5p, hsa-miR-296-3p, hsa-miR-29a-3p, hsa-miR-30d-5p, hsa-miR-3124-3p, hsa-miR-3127-3p, hsa-miR-3147, hsa-miR-3150a-3p, hsa-miR-3151-5p, hsa-miR-3160-5p, hsa-miR-3162-3p, hsa-miR-3175, hsa-miR-3198, hsa-miR-320a-3p, hsa-miR-331-5p, hsa-miR-335-5p, hsa-miR-340-5p, hsa-miR-34a-5p, hsa-miR-361-3p, hsa-miR-3613-3p, hsa-miR-3619-5p, hsa-miR-3646, hsa-miR-3685, hsa-miR-377-5p, hsa-miR-384,
hsa-miR-3927-3p, hsa-miR-3938, hsa-miR-4257, hsa-miR-4263, hsa-miR-4270, hsa-miR-4279, hsa-miR-4283, hsa-miR-4294, hsa-miR-4299, hsa-miR-4300, hsa-miR-4309, hsa-miR-4421, hsa-miR-4425, hsa-miR-4441, hsa-miR-4446-5p, hsa-miR-4471, hsa-miR-4487, hsa-miR-4489, hsa-miR-4492, hsa-miR-4498, hsa-miR-4505, hsa-miR-4509, hsa-miR-450a-2-3p, hsa-miR-4530, hsa-miR-4534,
hsa-miR-4537, hsa-miR-455-3p, hsa-miR-4632-3p, hsa-miR-4640-3p, hsa-miR-4642, hsa-miR-4668-3p, hsa-miR-4668-5p, hsa-miR-4708-3p, hsa-miR-4708-5p, hsa-miR-4710, hsa-miR-4720-5p, hsa-miR-4722-3p, hsa-miR-4731-3p, hsa-miR-4731-5p, hsa-miR-4744, hsa-miR-4746-3p, hsa-miR-4755-3p, hsa-miR-4755-5p, hsa-miR-4770, hsa-miR-4780, hsa-miR-4783-5p, hsa-miR-4795-5p, hsa-miR-4799-3p, hsa-miR-4799-5p, hsa-miR-4801,
hsa-miR-484, hsa-miR-5001-5p, hsa-miR-5006-3p, hsa-miR-518b, hsa-miR-548aj-5p, hsa-miR-548aw, hsa-miR-548c-3p, hsa-miR-548f-5p, hsa-miR-548g-5p, hsa-miR-548u, hsa-miR-548x-5p, hsa-miR-5571-3p, hsa-miR-5585-3p, hsa-miR-5588-5p, hsa-miR-5591-5p, hsa-miR-5681b, hsa-miR-5699-3p, hsa-miR-574-5p, hsa-miR-576-5p, hsa-miR-5787, hsa-miR-582-3p, hsa-miR-586, hsa-miR-590-5p, hsa-miR-6086, hsa-miR-6088,
hsa-miR-6124, hsa-miR-613, hsa-miR-623, hsa-miR-6499-3p, hsa-miR-6505-5p, hsa-miR-6509-5p, hsa-miR-651-3p, hsa-miR-6511a-5p, hsa-miR-6514-5p, hsa-miR-6516-5p, hsa-miR-657, hsa-miR-6726-5p, hsa-miR-6727-3p, hsa-miR-6747-3p, hsa-miR-6748-3p, hsa-miR-6749-3p, hsa-miR-6752-3p, hsa-miR-6753-5p, hsa-miR-6754-5p, hsa-miR-6756-3p, hsa-miR-6763-5p, hsa-miR-6778-3p, hsa-miR-6778-5p, hsa-miR-6780b-3p, hsa-miR-6785-3p,
hsa-miR-6791-5p, hsa-miR-6801-3p, hsa-miR-6810-3p, hsa-miR-6810-5p, hsa-miR-6814-5p, hsa-miR-6817-3p, hsa-miR-6825-5p, hsa-miR-6831-5p, hsa-miR-6846-3p, hsa-miR-6857-5p, hsa-miR-6867-5p, hsa-miR-6873-3p, hsa-miR-6883-3p, hsa-miR-6895-3p, hsa-miR-7-1-3p, hsa-miR-7106-5p, hsa-miR-7110-3p, hsa-miR-7161-5p, hsa-miR-744-5p, hsa-miR-761, hsa-miR-762, hsa-miR-7850-5p, hsa-miR-7855-5p, hsa-miR-7975, hsa-miR-8055,
hsa-miR-8059, hsa-miR-8082, hsa-miR-9-5p, hsa-miR-920, hsa-miR-92a-3p, hsa-miR-93-3p, hsa-miR-933, hsa-miR-939-5p, hsa-miR-99a-5p
